tRNA methyltransferase activity
Rattus norvegicus, Gene Ontology annotations

Catalysis of the transfer of a methyl group from a donor to a nucleoside residue in a tRNA molecule. The methyl group can be transfered to the nucleobase or to the ribose group of the nucleoside.

Identifier: GO:0008175
Parent terms: is a RNA methyltransferase activity; is a catalytic activity, acting on a tRNA
Child terms with annotated genes: tRNA (uridine) methyltransferase activity (4); tRNA (guanine) methyltransferase activity (11); tRNA (adenine) methyltransferase activity (4); tRNA (cytidine) methyltransferase activity (9)
Aspect: molecular function
Evidence codes: IBA biological aspect of ancestor; IEA electronic annotation; ISO sequence orthology; ISS sequence or structural similarity

Genes annotated directly (4):
- Bcdin3d (BCDIN3 domain containing RNA methyltransferase): enables, ISS; IEA; ISO
- Ftsj1 (FtsJ RNA 2'-O-methyltransferase 1): enables, IEA
- Trdmt1 (tRNA aspartic acid methyltransferase 1): enables, ISO
- Trmt9b (tRNA methyltransferase 9B (putative)): enables, IEA; ISO

Genes annotated directly: enables, IBA (4):
Tyw3, Lcmt2, Tyw2, Trmt5

Further genes annotated to more specific terms (21):
Mettl2a, Trmt10a, Tarbp1, Nsun6, Nsun3, Trmt10b, Trmt1, Mettl6, Trmt61a, Thumpd3, Trmt11, Alkbh8, Trmo, Trmt10c, Trmt2a, Nsun2, Mettl8, Trmt1l, Trmt44, Mettl1, Trmt13
